Nkx6-1 (NK6 homeobox 1) (part 1 of 2)
Mus musculus, UniBind robust binding sites

Method: ChIP-seq peaks with a well-placed motif match, within 1000 bases of a transcription start site; from most of the collection's experiments

Genes with a site, most supported first (3627):
Fam135a, Gm37580, Phf3, Gm28624, ENSMUSG00000094655, Xrcc5, Nyap2, Hdac4, Plekha6, Map3k5, Bclaf1, ENSMUSG00000069713, Rsph4a, ENSMUSG00000046463, Gm16364, Rfx6, Dusp6, Atxn7l3b, Ptprr, Vps54, Cox11, Krt222, Hexim1, Cdc27, Otop3,
4921511I17Rik, Gm20208, Rps29, ENSMUSG00000099021, ENSMUSG00000105788, ENSMUSG00000106279, ENSMUSG00000113278, Sgpp1, Gm26839, Gm19554, Gm47406, ENSMUSG00000113440, Ranbp9, Gm47602, Arl15, ENSMUSG00000114288, Drgx, Gm48998, Dct, Gm5089, Zbed4, Cfap44, Gm49613, Gm50026, Zfp952,
Ppm1b, 1110020A21Rik, Zfp608, Gm4221, Gm50352, Tcf4, ENSMUSG00000117984, Bhmt1b, Oga, Ablim1, ENSMUSG00000099246, Acbd5, F730016J06Rik, ENSMUSG00000085224, C230014O12Rik, ENSMUSG00000084908, Arhgap1, Zfp408, Gm29053, BB218582, Mpped2, Fam110a, a, Zmynd8, Sall4,
Myt1, Zfhx4, Dcun1d1, ENSMUSG00000085655, Rapgef2, Fbxw7, ENSMUSG00000106431, H2bc21, H2ac20, Dph5, A930005H10Rik, Ndst4, ENSMUSG00000105545, Fam110b, Rab2a, Gem, Dctn3, Gm11250, Elavl4, Hmgn2, Rere, Mrfap1, Rufy3, Gm2861, ENSMUSG00000094377,
ENSMUSG00000096243, Mrps17, Ube2h, 1700095J07Rik, Mrps33, Gm43881, Garre1, Gm37452, Zfp536, Gm45212, Anapc15, Ckap2, Tcim, Tbc1d9, ENSMUSG00000074228, Gse1, Gm26971, Zfp317, Dcps, ENSMUSG00000111504, Gm47887, ENSMUSG00000111820, Gm16041, Snhg6, ENSMUSG00000103004,
Lipt1, Gm28140, ENSMUSG00000103106, Gm28055, Crygf, Gm37570, Spp2, Pam, Celrr, Gm37920, Nckap5, Zranb3, R3hdm1, Gm37954, Gm28441, Tmem183a, ENSMUSG00000085361, Rgs13, Alyref2, ENSMUSG00000094668, Gm36937, Gm36992, 9330162B11Rik, Plxna2, Gm24343,
Gm48844, Gm33104, ENSMUSG00000111447, Ncoa7, Marcks, ENSMUSG00000065870, Snord3a, Popdc1, Ascc3, Cep85l, ENSMUSG00000112058, Lrrtm3, Tmem259, ENSMUSG00000095615, Pcsk4, Reep6, Tcf3, Gm10778, ENSMUSG00000098394, ENSMUSG00000099136, Rmst, Elk3, Gm37852, Grip1, Atp5f1b,
Snord59a, ENSMUSG00000111947, Myl6, Rpl41, Gm22123, Cfap36, Gm12096, ENSMUSG00000085240, Usp43, Snord118, Gm12306, Myo1c, Nsrp1, Mir423, Nlk, 5530401A14Rik, Spag9, Gm11535, Hoxb7, Hoxb5, Hoxb4, Mir10a, Hoxb3, ENSMUSG00000091478, Rundc3a,
Fzd2, 2410004I01Rik, Hexim2, LOC115487808, Tex2, C330019F10Rik, Btbd17, ENSMUSG00000083705, Pum2, Gm35725, Kidins220, ENSMUSG00000113774, Gm47733, Myt1l, Crppa, Etv1, Arl4a, Arl4aos, Gm40418, Syt16, Ccdc177, Rbm25, Cipc, ENSMUSG00000086689, Gm47116,
Wdr25, ENSMUSG00000097451, Mir3072, Akr1c13, Gli3, H2bc22, H2ac22, ENSMUSG00000106281, ENSMUSG00000105433, H2bc6, ENSMUSG00000080741, H2ac4, H3c2, ENSMUSG00000106203, Gm11373, Gcnt2, Gm48250, Mirlet7a-1, ENSMUSG00000093232, Mirlet7f-1, Nfil3, Msx2, Gm34354, Gm48396, ENSMUSG00000080666,
Gm30709, Arsk, Skic3, Gm17750, Snord138, Tbca, Rps18-ps4, ENSMUSG00000114348, Foxd1, Gm47158, Gm15322, Nnt, ENSMUSG00000116207, Fhit, Dph3, Oxnad1, Gm49196, ENSMUSG00000089021, Otx2, Rnase4, Ang, Zfhx2, Mtmr9, Fbxo16, Polr3d,
Mir320, ENSMUSG00000115455, 4930449E01Rik, Gm32093, 1700044C05Rik, Mbnl2, ENSMUSG00000115840, Trio, Dap, ENSMUSG00000116498, Zc3h7b, Poldip3, Rnu12, Pdzrn4, Yaf2, Prr13, Gm10830, ENSMUSG00000101356, Hnrnpa1, Dnaja3, Rmi2, Igf2bp2, Uts2b, ENSMUSG00000116570, Zfp148,
1700007L15Rik, Stxbp5l, 1700116B05Rik, Gm22769, Gbe1, Dynlt1b, ENSMUSG00000023809, Gm5091, Lix1, Wdr24, ENSMUSG00000117575, Zfp763, Marchf2, Ppp1r10, Mir1894, Rcan2, ENSMUSG00000117009, ENSMUSG00000102212, Satb1, Ndufa11, Vmac, ENSMUSG00000090168, Gm26124, Pkdcc, Gm50008,
Gm30794, ENSMUSG00000117519, Thoc1, Riok3, Gm29200, Gm23207, Stard4, Rnf14, Gm23205, Fam170a, ENSMUSG00000104521, ENSMUSG00000118153, Marchf3, Gm50201, Minar2, Ctif, Ier3ip1, ENSMUSG00000117732, ENSMUSG00000117842, Otub1, Osbp, Or5an11, Gm50348, Gm50378, Brd10,
Gm50373, Fgfbp3, ENSMUSG00000117848, Cfap43, Frmd4a, Tmem250, Surf6, Rexo4, Prdm12, ENSMUSG00000085987, Zeb2, Epc2, Tnfaip6, Prpf40a, Gm13572, ENSMUSG00000085029, Csrnp3, ENSMUSG00000084794, Gm28640, Hoxd8, Hoxd3, ENSMUSG00000085015, Gm14469, Creb3l1, Caprin1,
ENSMUSG00000098946, ENSMUSG00000099166, ENSMUSG00000099243, Pax6os1, Pax6, Lgr4, ENSMUSG00000103562, Knl1, Trp53bp1, Shf, Tmem87b, Naa20, Chd6, Gm45447, Elmo2, Adnp, Pfdn4, Gm16796, Gnas, Dnajc5, Mir124-2hg, Bhlhe22, Sox2ot, Jade1, ENSMUSG00000103843,
Dclk1, ENSMUSG00000105226, Gatad2b, ENSMUSG00000104135, Psmd4, Vps72, Polr3gl, Nhlh2, Gm42928, Gm42929, 4930447N08Rik, Gm43285, Alpk1, Gm43445, Gm42949, Srsf11, ENSMUSG00000080359, Prdm13, Epha7, Or13c7c, ENSMUSG00000085876, ENSMUSG00000087077, Gm11228, ENSMUSG00000073809, Gm13286,
ENSMUSG00000086074, ENSMUSG00000095676, Kdm1a, ENSMUSG00000029089, Ppargc1a, C130083M11Rik, Pi4k2b, ENSMUSG00000093029, ENSMUSG00000106768, Phox2b, Nup54, ENSMUSG00000090006, Gm43333, Btbd8, Glmn, Rpap2, ENSMUSG00000107353, Taok3, Gm43785, AI480526, Gm42993, Gm28616, Ccz1, Gm42791, 5930430L01Rik,
Asb4, Sdhaf3, Gm26774, Thsd7a, Vwde, Chchd3, Rny3, Rny1, Gimap5, Skap2, Gm44077, Hoxa2, Hoxa4, Hoxa5, Ppm1k, Gm44233, Gm44281, Mad2l1, Igkv9-123, Kdm3a, Foxp1, Ccdc77, Kdm5a, Phc1, Sox5os2,
ENSMUSG00000087204, Bmal2, Cnot3, ENSMUSG00000085039, Zfp524, Fiz1, Gm44973, Nectin2, Cic, Pop4, Gm28453, Dbx1, Asb7, Gm38584, Gm44535, Gm44946, Mir7-2, Mir9-3, Gm45088, Crebzf, Neu3, Fam168a, Clpb, Or51s1, Lmo1,
ENSMUSG00000110207, ENSMUSG00000108650, Cln3, Sgf29, 2510046G10Rik, Pagr1a, Pagr1b, Dctpp1, Edrf1, Shank2, LTO1, Bc1, Gm31135, 2610005L07Rik, Mrps31, Gm45453, ENSMUSG00000053979, Gm45580, ENSMUSG00000110351, Smim18, Saraf, Cfap97, Gm45693, Gm7432, Ints10,
Kxd1, Calr3, 1700030K09Rik, Wdr83, Wdr83os, Gins3, Cog4, Sf3b3, Cmip, Vps9d1, Zfp276, Drc4, Pard3, Gm31408, Tmem218, ENSMUSG00000111726, Sc5d, Rnf26, Gm26737, Gm49380, ENSMUSG00000094893, ENSMUSG00000111570, Gm8907, Sdhd, Timm8b,
Dmxl2, Tle3, Ints14, Polr2m, Gm38111, Gm37879, Plscr1, 4921534H16Rik, Gm37637, Cep70, Gm38327, Gm37649, Poc1a, Gm37714, ENSMUSG00000103785, Rbms3, Scn10a, Gm47113, Elk1, Ogt, Tspyl2, Adgrg2, Gm37180, ENSMUSG00000089699, Gm37686,
Snord87, Sulf1, Slco5a1, Gm23169, Ncoa2, Gm38319, Eya1, Eloc, D030040B21Rik, Tmem70, Ly96, Rims1, ENSMUSG00000102495, Lmbrd1, Adgrb3, Gm9884, Dst, Imp4, Vma22, Ptpn18, Cnnm3, Actr1b, Vwa3b, Mgat4a, Eif5b,
Txndc9, Gm16152, Cnot11, AI597479, Tgfbrap1, Lrtm3, Gm18303, Stk-ps2, Dnah7b, Nabp1, Gm17767, Gm29453, Myo1b, ENSMUSG00000100230, Akap19, Mstn, Hecw2, Ccdc150, 4930444A19Rik, Plcl1, Satb2, ENSMUSG00000087022, Ndufb3, Hycc2, Gm20257,
Cflar, Casp8, Fam117b, Ica1l, ENSMUSG00000077884, ENSMUSG00000086836, Klf7, Gm28982, Fzd5, Idh1, Pikfyve, Map2, Lancl1, 4933417E11Rik, Mreg, ENSMUSG00000093843, Catip, Rnf25, Stk36, Cnppd1, Retreg2, Ptprn, Stk11ip, Gm28387, Gm29187,
Gm37262, ENSMUSG00000102721, Rhbdd1, Mir6353, Gm37925, Trip12, Fbxo36, Kcnj13, Gm15375, Ugt1a9, Dnajb3, Gm4753, 1700067G17Rik, Gm28381, Otos, Gm37140, B230216N24Rik, Phlpp1, Gm20753, Serpinb8, ENSMUSG00000100457, Cdh7, Rnu4atac, ENSMUSG00000107722, Dbi,
3110009E18Rik, Mgat5, Gm38026, Gm37278, C4bp, Gm38262, Nucks1, Gm28040, Golt1a, Kiss1, Gm38140, Ppp1r12b, Gm26642, Elf3, Camsap2, Zfp281, Platr23, Gm26979, Aspm, Gm37749, Gm29188, ENSMUSG00000103238, Apobec4, Lamc2, Glul,
Teddm2, Mir8114, Mr1, Xpr1, Acbd6, Angptl1, Gm28693, Ralgps2, ENSMUSG00000101905, Rabgap1l, Gm38302, Gm23528, Vamp4, Fmo4, Sell, Nme7, Blzf1, 4930568G15Rik, Mpc2, Dcaf6, Mpzl1, Pou2f1, Gm26665, Uck2, ENSMUSG00000102909,
Aldh9a1, ENSMUSG00000095752, Rxrg, Nuf2, Hsd17b7, 3110045C21Rik, Tomm40l, B4galt3, Ufc1, ENSMUSG00000091993, Slamf6, Gm37065, Dusp23, Fh1, Gm37106, Gm37706, Zbtb18, Gm26801, Cox20, ENSMUSG00000086350, Cdc42bpa, ENSMUSG00000104520, ENSMUSG00000103979, Wdr26, Enah,
Disp1, BC085271, Mark1, Eprs1, ENSMUSG00000097261, Gm37272, Gm37896, Esrrg, Ush2a, Kcnk2, Ints7, Dtl, Gm37055, ENSMUSG00000094131, Camk1g, A330023F24Rik, Gm37027, ENSMUSG00000080655, Plekhg1, Gm21781, Ccdc170, Cnksr3, Stxbp5, ENSMUSG00000112146, Adgb,
Gm16577, ENSMUSG00000019865, Vta1, Gm32283, Gm40604, Gm47760, Heca, Pex7, Pde7b, Ahi1, Gm2467, Taar3, Taar6, Taar7a, Arg1, ENSMUSG00000112758, ENSMUSG00000112803, L3mbtl3, Arhgap18, Gm17917, Rnf146, Gm30698, Gm48233, ENSMUSG00000094521, Fyn,
Traf3ip2, Rev3l, Slc16a10, Gm31992, Cdk19, Zbtb24, Ccdc162, Sesn1, Scml4, Gm29245, Bend3, ENSMUSG00000111368, Cd24a, Gm47388, Gm47392, Lin28b, Dcbld1, Gopc, Gm47641, Asf1a, Fam184a, Pkib, Lims1, Mcu, ENSMUSG00000071280,
Gm17148, Anapc16, Ascc1, Gm36750, Pcbd1, D830039M14Rik, Ccar1, Rufy2, Hnrnph3, Pbld2, Pbld1, Gm38063, Gm31763, Reep3, Jmjd1c, Nrbf2, Egr2, Ank3, Mrln, ENSMUSG00000112273, Gm33979, Gm48022, ENSMUSG00000112427, Pcdh15, Chchd10,
ENSMUSG00000085468, Or10b1, Bsg, Gm25794, Abca7, Oaz1, Gng7, Dapk3, Pip5k1c, Hmg20b, Mfsd12, Dohh, Zfp873, Gm47561, Txnrd1, Ric8b, Mterf2, Pwp1, Ascl4, Syn3, ENSMUSG00000089666, 4930555G07Rik, Nr1h4, Actr6, Gm47591,
Fgd6, Vezt, Gm49628, Gm16155, Cep83, Cep83os, Gm48687, Gm48085, Gm18409, Mgat4c, Gm48205, Ccdc59, Mettl25, Gm25117, Phlda1, Kcnc2, ENSMUSG00000097185, Tph2, Tbc1d15, Tmem19, Thap2, Zfc3h1, Ptprb, Frs2, ENSMUSG00000112796,
Gm32235, Saxo6, ENSMUSG00000104443, Grip1os2, 9230105E05Rik, Gm48410, Gm10741, ENSMUSG00000112871, Gm35696, D930020B18Rik, ENSMUSG00000112208, Tspan31, A730063M14Rik, Os9, Dctn2, R3hdm2, Cs, Gm23182, Gm47540, Rps26, Suox, Rab5b, Dgka, Gm11945, Tcn2,
Mtmr3, Ccdc117, Gck, Ddx56, Ogdh, Ppia, Purb, Ccm2, Fignl1, Gm12016, 8430419K02Rik, Gm37818, ENSMUSG00000103828, Rab1a, Sertad2, Peli1, Wdpcp, Mdh1, Ehbp1, Gm20456, Fam161a, Usp34, ENSMUSG00000055010, 4933427E13Rik, ENSMUSG00000032985,
Fancl, Rps27a, Clhc1, ENSMUSG00000080906, Sptbn1, Cimip6, ENSMUSG00000087474, Asb3, Erlec1, Bod1, Gm38061, ENSMUSG00000085772, Mpg, Stk10, Efcab9, Ranbp17, Kcnip1, Insyn2b, Gm12131, Mat2b, Gm12148, Mgat1, Maml1, Cby3, Zfp354b,
Trappc2b, Jade2, Uqcrq, ENSMUSG00000049427, Sowaha, ENSMUSG00000054450, Gpx3, ENSMUSG00000086933, Zfp672, ENSMUSG00000087347, Gm12258, Zfp39, ENSMUSG00000086063, Mrpl55, 2610507I01Rik, Flcn, ENSMUSG00000087249, Rai1, Tom1l2, Drc3, Alkbh5, Mapk7, ENSMUSG00000084020, Gm10428, Pmp22,
ENSMUSG00000086490, Dnah9, Gm12296, Tmem220, Myh3, Stx8, Cfap52, Ntn1, Mfsd6l, Borcs6, ENSMUSG00000072809, Per1, 9130213A22Rik, Kcnab3, Dnah2, Fxr2, Gm12309, Mpdu1, Mir1934, Polr2a, Nlgn2, Tmem256, Tnk1, Tmem95, Dhx33,
Gm12324, Zzef1, Cyb5d2, Ccdc92b, Pafah1b1, ENSMUSG00000106179, Prpf8, Slc43a2, Mir3971, Abr, Gosr1, Cpd, Efcab5, Gm45027, Coro6, Sez6, Rpl23a, ENSMUSG00000065676, Slc13a2, Nf1, Rnf135, Zfp207, Cdk5r1, ENSMUSG00000109297, ENSMUSG00000064856,
Taf15, Hnf1b, Dusp14, Bcas3os1, Bcas3os2, Med13, Rnft1, Tubd1, Rps6kb1, Mir301, Tmem100, Utp18, Mbtd1, Luc7l3, Fam117a, Slc35b1, Gm29477, Phb1, Zfp652, Zfp652os, Atp5mc1, Hoxb2, Hoxb1, Gm11537, Snx11,
Nfe2l1, Sp2, Scrn2, Mrpl45, Snora21, Rpl23, Rpl19, Wipf2, Cdc6, Jup, Dnajc7, Nkiras2, Stat3, Coasy, Ifi35, ENSMUSG00000065820, Mpp2, Gm11585, Bloodlinc, Grn, Gosr2, C130046K22Rik, Nsf, Mapt, Mettl2,
Dcaf7, Map3k3, Ddx42, Ccdc47, Smurf2, ENSMUSG00000099125, Kpna2, 1810010H24Rik, Helz, ENSMUSG00000059706, Rgs9, Gna13, Nat9, Slc38a12, Cdr2l, Sumo2, Tmem94, Recql5, Sap30bp, Unk, Wbp2, Ubald2, ENSMUSG00000093083, Sec14l1, Gm11729,
Gm11733, ENSMUSG00000054418, Tmc6, ENSMUSG00000088670, Slc38a10, ENSMUSG00000085636, ENSMUSG00000043993, Alyref, Anapc11, Rac3, Cybc1, Foxk2, Dtnbos, 2900045O20Rik, Itsn2, Gm3625, Wdcp, Ubxn2a, ENSMUSG00000111889, 5033421B08Rik, ENSMUSG00000103287, ENSMUSG00000113283, Trib2, ENSMUSG00000097580, Gm48290,
ENSMUSG00000088939, Ywhaq, Gm4419, Sypl1, Atxn7l1, Efcab10, Atxn7l1os2, Polr1f, ENSMUSG00000091007, Gm48713, Dnajb9, Mir5627, ENSMUSG00000112795, Pnpla8, Gm47096, Gm36971, 1810007C17Rik, Scfd1, Ap4s1, Gm47431, Arhgap5, Snx6, Baz1a, Gm20403, Ppp2r3c,
Prorp, Nfkbia, Ralgapa1, ENSMUSG00000046747, ENSMUSG00000092949, Mbip, Mipol1, Sec23a, Mia2, Rpl21-ps3, Fbxo33, Nemf, Arid4a, 3110056K07Rik, 4930404H11Rik, Daam1, Dhrs7, Six1, Gm34016, Plekhg3, Mir5135, Fut8, ENSMUSG00000112150, Gm48230, Pals1,
Tmem229b, Rdh11, Rad51b, Zfyve26, ENSMUSG00000097729, Erh, Slc39a9, S2bpcox16, Synj2bp, Gm17191, ENSMUSG00000091947, Dpf3, Numb, Eif2b2, Tmed10, Gm47819, Gstz1, Sptlc2, n-R5s65, Gm18504, ENSMUSG00000113927, Eml5, Gm48585, Chga, Lyset,
Unc79, Prima1, Otub2, Ddx24, Serpina10, Gm27528, Gm25224, Gm3379, Gm34785, Gm26912, Rcor1, Gm48248, Gm38123, Tmem179, ENSMUSG00000103290, Ighv1-24, Zfp386, ENSMUSG00000105984, Gm48618, Gm49602, Ucn3, Akr1c19, Akr1c12, Akr1e1, ENSMUSG00000094772,
ENSMUSG00000053499, Klf6, Pitrm1, Gm48375, Gm48887, Gm48871, Gm30239, Gm2544, Gng4, B230303A05Rik, Gm48621, Trgc4, Elmo1, ENSMUSG00000113313, Trim27, Or2b28, Zkscan4, H2ac13, H2bc13, ENSMUSG00000105014, H3c10, H4c11, H4c9, H2bc11, H2ac11,
Gm11333, H3c7, H2bc9, H3c6, H2ac8, ENSMUSG00000104771, H2bc8, H2bc4, H2ac6, ENSMUSG00000104997, H3c3, H2ac5-ps, ENSMUSG00000106595, H2bc3, H4c2, ENSMUSG00000075029, Carmil1, BC005537, Nrsn1, Cdkal1, ENSMUSG00000085620, Ripk1, Serpinb6a, Gm47157, Eci2,
ENSMUSG00000114746, Ssr1, Gm48056, Eef1e1, ENSMUSG00000114491, Gm9979, Nedd9, Gm26877, Tmem170b, Hivep1, Phactr1, Dtnbp1, Gm34991, Kif13a, 4931429P17Rik, ENSMUSG00000114810, Mirlet7d, Cenpp, Nol8, Sptlc1, Simc1, Cdhr2, Fam193b, Trpc7, Mir874,
Hnrnpk, Rmi1, ENSMUSG00000114448, ENSMUSG00000114208, Gm48500, Gm48812, Gm47603, ENSMUSG00000089854, Uqcrb, Ramacl, Gm17938, Zfp458, Zfp58, Zfp729b, BC048507, Gm26844, Ice1, Adamts16, Gm36529, Gm46430, Glrx, Rhobtb3, Nr2f1, Arrdc3, ENSMUSG00000089827,
Adgrv1, Lysmd3, Gm49223, ENSMUSG00000091419, Atg10, A830009L08Rik, Msh3, Dhfr, Gm36991, Zbed3, Gm50469, Poc5, Plp2rt, ENSMUSG00000114425, ENSMUSG00000114689, Tnpo1, Gm35215, Gm47057, Gm807, Gm48596, Gm41043, Mast4, Srek1, Ppwd1, Cenpk,
Adamts6, Rgs7bp, Gm31452, AI197445, Pde4d, Mir1904, Plk2, Gzmk, Mocs2, Isl1, Gm47912, Emb, Gm17509, 4833420G17Rik, Gm48442, ENSMUSG00000089785, Ptprg, Slc4a7, Rarb, Gm48162, Ube2e1, Sec24c, Zswim8, Kat6b, Samd8,
Arf4, ENSMUSG00000090861, Cacna1d, Sfmbt1, Nisch, Ankrd28, Ncoa4, Ogdhl, Gm49202, Cdhr1, Ghitm, Gm48028, Tspan14, Gnpnat1, ENSMUSG00000115209, Gm37257, Ktn1, Gm49120, Gm49152, Gm49204, Osgep, Apex1, Mettl17, Hnrnpc, Tox4,
Rab2b, Gm43434, Traj42, Traj41, ENSMUSG00000040840, Zmym5, 2410022M11Rik, Zmym2, Il17d, Eef1akmt1, 1700039M10Rik, Xpo4, Zdhhc20, Amer2, Ebpl, Dleu2, ENSMUSG00000097997, ENSMUSG00000098626, ENSMUSG00000115531, Ints6, Fdft1, Xkr6, ENSMUSG00000087652, Zfp395, Stc1,
ENSMUSG00000114833, Sorbs3, Gm49417, Gm49290, Rb1, ENSMUSG00000115002, Siah3, Slc25a30, Gpalpp1, Nufip1, Tsc22d1, Gm4291, Lacc1, ENSMUSG00000089365, Wbp4, Elf1, Mir759, Pcdh8, Gm37341, Gm23509, ENSMUSG00000115315, Gm41231, Lmo7, Mir5130, Kctd12,
Cln5, Scel, D130079A08Rik, Gm17066, Ndfip2, Gm35909, Rap2a, Gm6254, Selenop, ENSMUSG00000087921, Fbxo4, Plcxd3, Ttc33, ENSMUSG00000087532, Lifr, Cplane1, Nipbl, Capsl, Tars1, Sub1, Zfr, Drosha, 6030458C11Rik, Cdh6, Gm49113,
Gm49161, ENSMUSG00000115261, Myo10, Ank, Ctnnd2, Gm49216, Marchf6, Mtdh, 9430069I07Rik, Erich5, ENSMUSG00000088786, Mir8097, Rnf19a, Gm34150, Ywhaz, Ncald, Ubr5, Gm49312, Klf10, ENSMUSG00000115547, ENSMUSG00000095297, 9330182O14Rik, Oxr1, Angpt1, ENSMUSG00000097805,
Ebag9, Trps1, Mir1907, Rad21, Deptor, Slc22a22, Anxa13, Rnf139, Gm49356, ENSMUSG00000097493, ENSMUSG00000095939, Gm41336, Cyrib, Ago2, ENSMUSG00000100880, Naprt, Zfp707, Cyc1, 1110038F14Rik, Rbfox2, Eif3d, Ift27, Gm49694, ENSMUSG00000084864, Pdxp,
ENSMUSG00000116287, Pla2g6, Gtpbp1, Dnal4, ENSMUSG00000116125, Rpl3, ENSMUSG00000105167, Mief1, Rps19bp1, Enthd1, Tnrc6b, Gm49512, ENSMUSG00000080527, L3mbtl2, Tef, Gm49502, ENSMUSG00000075517, Tcf20, Atxn10, ENSMUSG00000116171, ENSMUSG00000093261, ENSMUSG00000115880, B230214G05Rik, Hdac10, Dennd6b,
Abcd2, Muc19, Cntn1, Gxylt1, Zcrb1, Pphln1, Gm49445, 9430014N10Rik, Gm49173, Gm17546, Snora2b, 4930578M01Rik, Mcrs1, 1700120C14Rik, Racgap1, Larp4, ENSMUSG00000100084, Tmt1a, Pou6f1, Gm49492, 1110013H19Rik, Dazap2, ENSMUSG00000097093, Acvr1b, Nr4a1,
Pfdn5, Hoxc5, Mir615, Cmarr, D930007P13Rik, Cbx5, Or2c1, Zfp597, Crebbp, Nmral1, Smim22, Alg1, Mettl22, Hapstr1, Gm30567, Nubp1, Mpv17l, Pdxdc1, Gm15868, Gm49536, Cebpd, Gm53024, Smpd4, Abcc5, ENSMUSG00000088049,
Vwa5b2, Gm49748, Gm49742, Etv5, Gm26447, Gm24201, Gm24616, Snora81, ENSMUSG00000104599, Bcl6, Gm37419, A230028O05Rik, Gm49765, Atp13a3, ENSMUSG00000116581, Ppp1r2, Gm49712, Dlg1, Rubcn, Osbpl11, Snx4, Kalrn, Sec22a, Gm23518, Sema5b,
Kpna1, ENSMUSG00000086324, Cox17, ENSMUSG00000095464, Gm36742, Zbtb20, Gramd1c, Gm15640, ENSMUSG00000095243, Nfkbiz, Cep97, Pcnp, Crybg3, Arl13b, Epha3, Robo2, 4930578N18Rik, Gm49587, Usp25, Mir99ahg, Gm37466, Gm38071, Gm49604, Ncam2, Jam2,
Gm32624, Krtap24-1, Krtap19-3, Eva1c, Son, Gart, Donson, Gm10785, Rcan1, 1810053B23Rik, Dop1b, Pigp, Ttc3, 1600002D24Rik, Mx2, Scaf8, Rsph3a, Gm1604a, Sft2d1, 4930506C21Rik, Gm49987, Prdm9, Chd1, Gm5165, Gm6712,
Riok2, Gm53028, Vmn1r231, Ppp2r1a, Gm49761, Zfp54, Zfp229, Zfp995, Zfp943, Zfp942, Zfp994, Zfp946, Zfp40, 6330415G19Rik, Bicdl2, ENSMUSG00000095396, Pgp, Traf7, Snord60, Rab26os, Stub1, Rab40c, Pigq, Rab11fip3, Ergic1,
Dusp1, Crebrf, Nudt3, Gm10045, Gm26885, Gm36199, Tmem217, Ccdc167, ENSMUSG00000117434, ENSMUSG00000089222, Gm50244, Gm50245, Abcg1, ENSMUSG00000089622, ENSMUSG00000118295, Zfp871, ENSMUSG00000091968, Cyp4f41-ps, Zfp472, Rnf5, ENSMUSG00000092409, Dhx16, H2-T22, Gm6034, Polr1has,
Polr1h, Cenpq, Mmut, Tnfrsf21, Clic5, Runx2, Cdc5l, B230354K17Rik, Slc35b2, Hsp90ab1, Slc29a1, Dnph1, Mir6976, Ptk7, Ppp2r5d, Pex39, Ubr2, Taf8, Oard1, Dazl, Plcl2, ENSMUSG00000102973, Kat2b, Sult1c2, Mpnd,
Sh3gl1, Chaf1a, Hdgfl2, Sema6b, Dpp9, Mir7b, A230051N06Rik, Ticam1, Kdm4b, Khsrp, Epb41l3, 2410021H03Rik, ENSMUSG00000073374, Gm41611, Ypel5, Slc30a6, Gm6552, Mta3, Gm19696, Gm24492, Thada, Rhoq, Pigf, Cript, Calm2
